Organism: Homo sapiens
Source: DGIdb

Targets (44):
- CDK2 (cyclin dependent kinase 2): DTC
- GSK3B (glycogen synthase kinase 3 beta): DTC
- LRRK2 (leucine rich repeat kinase 2): DTC
- DAPK3 (death associated protein kinase 3): DTC
- WEE1 (WEE1 G2 checkpoint kinase): DTC
- HIPK2 (homeodomain interacting protein kinase 2): DTC
- CDK5 (cyclin dependent kinase 5): DTC
- CAMK1D (calcium/calmodulin dependent protein kinase ID): DTC
- DYRK1B (dual specificity tyrosine phosphorylation regulated kinase 1B): DTC
- AURKB (aurora kinase B): DTC
- TNK2 (tyrosine kinase non receptor 2): DTC
- JAK3 (Janus kinase 3): DTC
- TAOK1 (TAO kinase 1): DTC
- TYRO3 (TYRO3 protein tyrosine kinase): DTC
- MAP4K5 (mitogen-activated protein kinase kinase kinase kinase 5): DTC
- STK3 (serine/threonine kinase 3): DTC
- PRKAA1 (protein kinase AMP-activated catalytic subunit alpha 1): DTC
- PKN2 (protein kinase N2): DTC
- LTK (leukocyte receptor tyrosine kinase): DTC
- JAK2 (Janus kinase 2): DTC
- MAP2K1 (mitogen-activated protein kinase kinase 1): DTC
- CSNK1A1 (casein kinase 1 alpha 1): DTC
- CAMK2D (calcium/calmodulin dependent protein kinase II delta): DTC
- KDR (kinase insert domain receptor): DTC
- DYRK1A (dual specificity tyrosine phosphorylation regulated kinase 1A): DTC
- PAK4 (p21 (RAC1) activated kinase 4): DTC
- MAP2K2 (mitogen-activated protein kinase kinase 2): DTC
- LCK (LCK proto-oncogene, Src family tyrosine kinase): DTC
- SYK (spleen associated tyrosine kinase): DTC
- MST1R (macrophage stimulating 1 receptor): DTC
- FYN (FYN proto-oncogene, Src family tyrosine kinase): DTC
- IKBKE (inhibitor of nuclear factor kappa B kinase subunit epsilon): DTC
- PRKCQ (protein kinase C theta): DTC
- ABL1 (ABL proto-oncogene 1, non-receptor tyrosine kinase): DTC
- GSK3A (glycogen synthase kinase 3 alpha): DTC
- STK17A (serine/threonine kinase 17a): DTC
- MAP4K2 (mitogen-activated protein kinase kinase kinase kinase 2): DTC
- PRKX (protein kinase cAMP-dependent X-linked catalytic subunit): DTC
- ACVR1 (activin A receptor type 1): DTC
- MINK1 (misshapen like kinase 1): DTC
- PRKACA (protein kinase cAMP-activated catalytic subunit alpha): DTC
- ALK (ALK receptor tyrosine kinase): DTC
- PIM1 (Pim-1 proto-oncogene, serine/threonine kinase): DTC
- RPS6KA3 (ribosomal protein S6 kinase A3): DTC

Compound: 681640
